Organism: Homo sapiens
Source: Harmonizome
Sets of proteins targeted by drugs by data aggregation

BTK, SRC, LCK (TAK-020)
AR (BIFENOX)
ABCC1, ABCB1 (BIRICODAR)
PML, RB1, EML4, PLK1, RET (VOLASERTIB)
EPHB2, MAPK3, MAPK1, NRAS, BRAF (KO-947)
ABCB1 (HETEROCODEINE)
BTK (ACALABRUTINIB MALEATE)
ACHE (DISTIGMINE)
FSHR (FOLLITROPIN DELTA)
AR (CHLORALIN)
BTK (TIRABRUTINIB)
ADRA2C (TETRASUL)
CHRM4, CHRM2, CHRM3, CHRM1, GMNN, AR (VINBURNINE)
ADORA1 (FR194921)
MELK (OTSSP167)
NR1H2, NR1H3, NR1H4 (22R-HYDROXYCHOLESTEROL)
ANXA1, NR3C1 (HYDROCORTAMATE; A glycinyl ester that has formula C27H41NO6. (Chemical Entities of Biological Interest Ontology, CHEBI_50851))
BRAF (RG-7256)
AURKC, AURKA, AURKB, KDR (CYC116)
ALDH1A1, IDH1 (CANDIDIN)
ADORA2B (XCC)
HRH1 (CYCLIZINE LACTATE)
AVPR2, AVPR1A (CONIVAPTAN)
DHCR24, PPARD, GMNN, AR (TRIPARANOL)
ATAD5 (DRB)
ADORA2A (METRIFUDIL)
RORC, NR3C1, RECQL, APEX1, TP53 (POTASSIUM DICHROMATE; A potassium salt that is the dipotassium salt of dichromic acid. (Chemical Entities of Biological Interest Ontology, CHEBI_53444))
ACHE (EDROPHONIUM CATION)
NOS1, AGTR1, ESR2, ESR1 (IDOXIFENE)
ADRA1B, ADRA1A (A61603)

Collection: DGIdb Drug Targets 2026
